Organism: Mus musculus
Source: miEAA, miRBase Seed family mature

microRNAs (1):
- mmu-miR-6925-5p

microRNA set: GAGGAAG
